hemochromatosis type 2B
Xenopus tropicalis, Alliance of Genome Resources disease annotations

A hemochromatosis type 2 that has material basis in homozygous mutation in the HAMP gene on chromosome 19q13.

Identifier: DOID:0111032
Synonyms: HAMP-RELATED CONDITION; HFE2B
Parent terms: is a hemochromatosis type 2
Evidence codes: IEA electronic annotation

Associated genes (1):
- hamp (hepcidin 1): implicated via orthology, IEA based on HAMP (Hsa), Hamp (Mmu)
